Kinase: WEE2 (WEE2 oocyte meiosis inhibiting kinase)
Species: Homo sapiens
Database: KEA3, ARCHS4.coexp library
Content: genes co-expressed with the kinase across public RNA-seq samples

Co-expressed genes (300):
WFDC10A, SLC6A21P, RADIL, EIF3KP2, MICAL2, CCNB3, MTCO1P43, OR2M3, SLC27A6, BCL2L10, MAP2K1, DAZL, TUBB8P9, CNOT11, SH2D4A, DEPDC7, CYP2C60P, KDM1B, WDFY1, ASF1A, COX4I2, OR5P1P, OR5A1, PLEK2, TRMT44,
KATNAL1, TMEM131L, DRC11, CCDC73, IPO8, TUBB8P7, TUBB7P, SH2D4B, GPR39, DNAI7, SPATA2, TDRD1, MIXL1, ZP1, PRELID2, KPNA7, BPGM, TUBB8, SPDYC, UBE2Q2, PPRC1, CUL5, ZBTB49, OR1N1, GNPDA2,
PRR15, FTHL17, FAM220A, NPM2, TAFA4, EIF4E1B, OR7E24, UNC13C, OOEP, CCDC15, LDHAL6A, PCNA, PDPK2P, FAM222B, RPS23P4, PARL, DDX10, FUCA1P1, H1-1, TUBA1C, TUBB8B, ACCSL, TET3, CARMIL1, ZP3,
NLRP11, CPSF4L, CHAF1A, CCNP, DCDC2C, SLC38A8, TNFSF12-TNFSF13, KHDC3L, ABCC6P1, OR2T4, PTTG1, NLRP14, FAM13A, PABPN1L, NPC1, TAX1BP1, RGS2, GDF9, PRDM10, SYCP2, DDX4, BMP15, HMGB1P46, TFAP2D, DNMT1,
CCZ1, TRPC7, SKOR1, OR8G3, GEMIN5, PNLDC1, KCNK18, OR4F2P, PARP16, HYLS1, GOLGA2P8, MOS, GNAT2, NLRP5, KCNK9, CLOCK, FIGLA, IZUMO1R, TPRXL, SAXO1, GLYATL3, SLC6A5, TUBB8P8, FAM228A, SLC5A11,
CIRSR, TUBB8P10, RPL7AP64, NCAPH, AURKC, GAB1, SYCP2L, ESRP1, GPR37, FTLP18, RNF34, ASTL, GYG1, TOPAZ1, MTMR3, SLC4A7, ARB2BP, DOP1A, RBM46, ZNF840P, OR8G5, DPPA3P2, OFD1, ADAD1, SASS6,
PAIP1, ZFAND2A, OR1E2, CNBD1, ESCO2, HPSE2, NLRP9, ABCB4, DLGAP5, SPMIP9, KIF4A, SVOPL, IL17B, BAZ1A, PDE6C, IGHEP1, ZAR1L, GTF2A1L, ABTB2, TENT4A, ZP2, TUBB8P4, TRIM77, EIF4A3P1, UNC93A,
LIMA1, CHEK1, BTG4, GML, ZSWIM3, FBXW12, CCDC27, DPPA3, NANOS1, CENPS-CORT, OR4F21, NLRP4, MKRN6P, GGACT, PPP1R3D, CFAP58, NLRP2, NLRP13, NAA11, DDX43, SKP2, AKTIP, SSU72L3, TUBA4B, TIAM1,
OOSP2, NLRP8, ZP4, SUGCT, TMEM252, PCDH11X, MYLIP, TRIM77BP, ZNF215, CLEC10A, DCDC2, JARID2, IQUB, MSRA, TUBB8P6, EPSTI1, HSF2BP, BMP6, EMX1, POLB, ZNF155, OOSP1, CLK3P2, SUPT20HL2, RNF38,
ALG1L15P, FOXR1, ARMC2, B3GNT2, TUBB8P11, EBLN1, CCZ1B, TUBAL3, EIF4ENIF1, TECTA, SOX15, ACVR1B, UHRF1, HHLA2, TDRD6, TACC3, DMRTB1, SOHLH2, GRB7, PADI6, TRIM60, BOD1, HABP2, AURKA, MEIKIN,
CNNM2, RIIAD1, NOC3L, REC114, NSMCE4A, ASS1P11, CDK7, HERC6, PCGF1, OTX2, H1-8, ACTL8, PHF13, NCAPD2P1, GNA14, ZIM2, CCDC6, AKIRIN2, UNKL, TULP3, PDE8B, HENMT1, TUBBP5, HPF1, TLE6,
ZC2HC1B, TCL1A, MIS18A, OR51A8P, USP2, SLC35G1, IWS1, MAEL, PKD1L3, RBMX2, PAXIP1, PROSER1, PCP4L1, HNRNPA1P8, SPDL1, FEZ2, DPPA5, STAG3, SOX30, PHEX, ZAR1, GABRR3, PCBP1, FAM90A24, RPL23AP68
